tyrosinemia
Mus musculus, Alliance of Genome Resources disease annotations

An amino acid metabolic disorder that involves impaired break down of the amino acid tyrosine.

Identifier: DOID:9275
Synonyms: FAH deficiency; fumarylacetoacetase deficiencies; fumarylacetoacetase deficiency; fumarylacetoacetase deficiency disease; fumarylacetoacetase deficiency diseases; Hereditary Tyrosinemia
Parent terms: is a Metabolic Brain Diseases, Inborn; is a amino acid metabolic disorder
Child terms with annotated genes: tyrosinemia type II (1); tyrosinemia type I (1); tyrosinemia type III (1); hawkinsinuria (1)
Evidence codes: IEA electronic annotation

Associated genes (1):
- Tat (tyrosine aminotransferase): implicated via orthology, IEA based on TAT (Hsa)

Further genes annotated to more specific terms (2):
Fah, Hpd
